# potassium ion homeostasis

Organism: Saccharomyces cerevisiae S288C
Source: Gene Ontology annotations
Aspect: biological process
Evidence codes: IGI genetic interaction

Any process involved in the maintenance of an internal steady state of potassium ions within an organism or cell.

Genes annotated directly (1):
- VHC1 (Vhc1p): involved in, IGI with ENA1 PMID:23022132; IGI with NHA1 PMID:23022132

Further genes annotated to more specific terms (6):
- CRZ1 (DNA-binding transcription factor CRZ1)
- MDM38 (ribosome-binding protein MDM38)
- NHA1 (Nha1p)
- TOK1 (Tok1p)
- TRK1 (Trk1p)
- TRK2 (Trk2p)

Identifier: GO:0055075
Parent terms: is a monoatomic cation homeostasis; is a inorganic ion homeostasis
Child terms with annotated genes: intracellular potassium ion homeostasis (6)
